microRNA set: KIAA1549L
Species: Homo sapiens
Database: miEAA, miRTarBase mature

microRNAs (31):
- hsa-miR-105-5p
- hsa-miR-1284
- hsa-miR-138-2-3p
- hsa-miR-141-3p
- hsa-miR-200a-3p
- hsa-miR-34b-3p
- hsa-miR-361-5p
- hsa-miR-3622b-5p
- hsa-miR-3650
- hsa-miR-4455
- hsa-miR-4711-5p
- hsa-miR-4719
- hsa-miR-4789-5p
- hsa-miR-4793-5p
- hsa-miR-495-3p
- hsa-miR-513c-5p
- hsa-miR-514b-5p
- hsa-miR-5196-3p
- hsa-miR-5688
- hsa-miR-5700
- hsa-miR-574-5p
- hsa-miR-654-3p
- hsa-miR-6757-3p
- hsa-miR-6806-5p
- hsa-miR-6867-5p
- hsa-miR-7-1-3p
- hsa-miR-7-2-3p
- hsa-miR-7112-3p
- hsa-miR-7853-5p
- hsa-miR-802
- hsa-miR-93-3p
